Organism: Homo sapiens
Source: Harmonizome dataset GeneRIF Biological Term Annotations
Set type: biological term
Association: gene-biological term associations from literature-supported statements describing functions of genes
Measurement: association by literature curation

Genes (18):
- ABCB1 (ATP binding cassette subfamily B member 1)
- AHR (aryl hydrocarbon receptor)
- ATF5 (activating transcription factor 5)
- CEBPA (CCAAT enhancer binding protein alpha)
- CTSE (cathepsin E)
- CYP2B6 (cytochrome P450 family 2 subfamily B member 6)
- CYP2C8 (cytochrome P450 family 2 subfamily C member 8)
- CYP2C9 (cytochrome P450 family 2 subfamily C member 9)
- CYP3A4 (cytochrome P450 family 3 subfamily A member 4)
- ELK1 (ETS transcription factor ELK1)
- HNF4A (hepatocyte nuclear factor 4 alpha)
- NR0B1 (nuclear receptor subfamily 0 group B member 1)
- NR1I2 (nuclear receptor subfamily 1 group I member 2)
- NR1I3 (nuclear receptor subfamily 1 group I member 3)
- PPARGC1B (PPARG coactivator 1 beta)
- SF3A3 (splicing factor 3a subunit 3)
- SREBF1 (sterol regulatory element binding transcription factor 1)
- UGT1A1 (UDP glucuronosyltransferase family 1 member A1)

Set: androstane
